Organism: Drosophila melanogaster
Source: Gene Ontology annotations (part 1 of 6)
Aspect: molecular function
Further genes annotated only to more specific terms: 1157
Evidence codes: IPI physical interaction; ISS sequence or structural similarity

Genes annotated directly (1824):
- Atg7: enables, IPI with Atg8a PMID:23873149; IPI with Atg8a PMID:38944040
- CSN5 (COP9 signalosome subunit 5): enables, IPI with alien PMID:10531038; IPI with Trc8 PMID:12032852; IPI with CSN6 PMID:14605208; IPI with CSN4 PMID:25119050; 3 more
- Asciz: enables, IPI with Zif PMID:30995488
- cyp33 (cyclophilin-33): enables, IPI with trx PMID:11976948
- ttv: enables, IPI with sotv PMID:14998928; IPI with sotv PMID:16303756
- E(spl)m3-HLH: enables, IPI with gro PMID:14605208; IPI with gro PMID:9371806
- DENR (Density regulated protein): enables, IPI with MCTS1 PMID:14605208; IPI with MCTS1 PMID:38944040
- Orc3: enables, IPI with Orc6 PMID:25762138; IPI with xmas PMID:27016737; IPI with PCID2 PMID:27016737; IPI with e(y)2 PMID:27016737; 2 more
- Pabp2: enables, IPI with ZC3H3 PMID:19364924
- ZIPIC: enables, IPI with Cp190 PMID:25342723
- Sgt: enables, IPI with scf PMID:37061542; IPI with scf PMID:38944040
- Cdlc2: enables, IPI with CG11125 PMID:14605208; IPI with geminin PMID:14605208; IPI with CG30324 PMID:37061542; IPI with CG11125 PMID:37061542; 1 more
- mus312 (mutagen-sensitive 312): enables, IPI with mei-9 PMID:12504024; IPI with slx1 PMID:19595722; IPI with mei-9 PMID:19595722; IPI with slx1 PMID:19596236
- MAGE: enables, IPI with Nse4 PMID:14605208; IPI with Nse4 PMID:37061542
- mod(mdg4): enables, IPI with Cp190 PMID:15574329; IPI with Topors PMID:16209949; IPI with su(Hw) PMID:8248257
- TfIIEbeta: enables, IPI with TfIIEalpha PMID:14605208; IPI with TfIIEalpha PMID:37061542; IPI with TfIIEalpha PMID:38944040
- Ssk: enables, IPI with mesh PMID:22854041; IPI with Tsp2A PMID:26848177
- Z600: enables, IPI with Nup50 PMID:17431409; IPI with CycA PMID:17431409; IPI with CycE PMID:17431409
- CG1504: enables, IPI with CG5819 PMID:23827685; IPI with DIP-gamma PMID:23827685
- brp: enables, IPI with Srpk79D PMID:30745339; IPI with sick PMID:36095217
- SNRPG: enables, IPI with sals PMID:38944040
- Miro: enables, IPI with milt PMID:16717129; IPI with vimar PMID:27716788; IPI with UniProtKB:P52306 PMID:27716788
- Zif: enables, IPI with Asciz PMID:30995488
- wap: enables, IPI with mnb PMID:23955303; IPI with wts PMID:23955303; IPI with mnb PMID:38944040
- sd: enables, IPI with yki PMID:18313299; IPI with brm PMID:24137538; IPI with vg PMID:9869635
- His3:CG33827: enables, IPI with asf1 PMID:10591219; IPI with UniProtKB:Q92831 PMID:16322561; IPI with UniProtKB:Q92831 PMID:16415179; IPI with Scm PMID:17932512; 3 more
- dx: enables, IPI with N PMID:16271883; IPI with N PMID:24855951
- rst: enables, IPI with X11Lbeta PMID:16380111; IPI with sns PMID:23827685; IPI with UniProtKB:Q9V787 PMID:23827685; IPI with sns PMID:24485456; 1 more
- ATPsyndelta: enables, IPI with sun PMID:37061542; IPI with sun PMID:38944040
- Ge-1: enables, IPI with Gyf PMID:31114929
- conu: enables, IPI with Moe PMID:23468526
- RabGGTb (Rab geranylgeranyltransferase subunit beta): enables, IPI with RabGGTa PMID:14605208; IPI with RabGGTa PMID:24492843; IPI with temp PMID:24492843; IPI with RabGGTa PMID:38944040
- Or43a: enables, IPI with Orco PMID:16402857
- stnB: enables, IPI with Syt1 PMID:11069931; IPI with Syt1 (occurs in synaptic vesicle; occurs in plasma membrane) PMID:11069931; IPI with stnA PMID:11069931
- foxo: enables, IPI with melt PMID:16054033; IPI with UniProtKB:Q8I9J6 PMID:21565616
- mof: enables, IPI with nsl1 PMID:20620954; IPI with nsl1 PMID:24788516; IPI with Mgtor PMID:34133927
- GNBP1 (Gram-negative bacteria binding protein 1): enables, IPI with PGRP-SA PMID:17024181; IPI with PGRP-SD PMID:18697931; IPI with PGRP-SA PMID:18697931
- Grx5: enables, IPI with CG33672 PMID:37061542; IPI with CG13171 PMID:37061542; IPI with Nadk1a PMID:37061542
- me31B: enables, IPI with exu PMID:11546740; IPI with cup PMID:14605208; IPI with eIF4E1 PMID:14723848; IPI with cup PMID:14723848; 6 more
- Plp: enables, IPI with Sas-4 PMID:21694707
- Paics: enables, IPI with EndoGI PMID:38944040
- nkd: enables, IPI with dsh PMID:11274052; IPI with dsh PMID:11356022; IPI with dsh PMID:12354775; IPI with dsh PMID:16849595
- spir: enables, IPI with wash PMID:19633175; IPI with mon2 PMID:21610029
- 14-3-3epsilon: enables, IPI with baz PMID:14675534; IPI with yki PMID:18256197; IPI with pav PMID:32022690
- SH3PX1: enables, IPI with dock PMID:11773052
- ey (eyeless): enables, IPI with so PMID:17108002; IPI with Antp PMID:18755899
- Dph2: enables, IPI with Dph1 PMID:14605208; IPI with Dph1 PMID:37061542; IPI with Dph1 PMID:38944040
- EMC8-9: enables, IPI with EMC2B PMID:14605208; IPI with EMC2A PMID:38944040
- scf: enables, IPI with Sgt PMID:37061542; IPI with Sgt PMID:38944040
- CycK: enables, IPI with Cdk1 PMID:15575970; IPI with Cdk2 PMID:15575970; IPI with BBS5 PMID:15575970; IPI with Cdk1 PMID:16603075; 6 more
- His4:CG33869: enables, IPI with asf1 PMID:10591219; IPI with UniProtKB:Q92831 PMID:16322561; IPI with UniProtKB:Q92831 PMID:16415179; IPI with UniProtKB:O94267 PMID:18579787
- Vps2: enables, IPI with Vps4 PMID:19079254; IPI with Vps4 PMID:38944040
- CG8929: enables, IPI with e(r) PMID:14605208; IPI with e(r) PMID:38944040
- boi: enables, IPI with vn PMID:23827685
- His3:CG33836 (histone H3): enables, IPI with asf1 PMID:10591219; IPI with UniProtKB:Q92831 PMID:16322561; IPI with UniProtKB:Q92831 PMID:16415179; IPI with Scm PMID:17932512; 3 more
- His1:CG33837: enables, IPI with Su(var)205 PMID:23559249; IPI with Su(var)3-9 PMID:23559249
- Spc25: enables, IPI with UniProtKB:Q960D9 PMID:17333235; IPI with Ndc80 PMID:17333235
- chinmo (Chronologically inappropriate morphogenesis): enables, IPI with Sox21a PMID:30995488
- FLASH: enables, IPI with Lsm11 PMID:21525146
- nmo: enables, IPI with UniProtKB:P33148 PMID:21552260
- CG6333: enables, IPI with geminin PMID:14605208; IPI with geminin PMID:37061542
- His2B:CG33894: enables, IPI with UniProtKB:O15265 PMID:20634802
- Fkbp59: enables, IPI with inaD PMID:11514552; IPI with trpl PMID:11514552
- CG13151: enables, IPI with CG2129 PMID:14605208; IPI with CG2129 PMID:38944040
- CkIIbeta2: enables, IPI with CkIIalpha PMID:15575970; IPI with CkIIalpha PMID:38944040
- Trm7-34: enables, IPI with CG33172 PMID:31943105
- AnxB9: enables, IPI with CG13117 PMID:14605208; IPI with kst PMID:21878499; IPI with CG13117 PMID:38944040
- Polr1B (RNA polymerase I subunit B): enables, IPI with udd PMID:24436420; IPI with TAF1B PMID:24436420
- Rab30 (Rab30): enables, IPI with BicD, GM130, Golgin245, GCC88 PMID:19001129; IPI with BicD PMID:25453831; IPI with IKKepsilon PMID:25453831; IPI with Sec5 PMID:25453831
- Cf2: enables, IPI with dod PMID:11389437
- dpr14: enables, IPI with DIP-epsilon PMID:23827685
- CG42271: enables, IPI with UniProtKB:Q95R90 PMID:38944040
- su(sable): enables, IPI with Wdr82 PMID:26577379
- Rab5: enables, IPI with Rbsn-5 PMID:18685079; IPI with hook PMID:25453831; IPI with Tbc1d15-17 PMID:25453831; IPI with CG6607 PMID:25453831; 3 more
- CG9356: enables, IPI with CG14232 PMID:14605208; IPI with CG14232 PMID:38944040
- CG11656: enables, IPI with CG17564 PMID:14605208
- Prosap: enables, IPI with homer PMID:11784787
- tyf: enables, IPI with pAbp PMID:21331043; IPI with Atx2 PMID:23687048; IPI with pAbp PMID:23687048; IPI with Atx2 PMID:38944040
- His3:CG33809: enables, IPI with asf1 PMID:10591219; IPI with UniProtKB:Q92831 PMID:16322561; IPI with UniProtKB:Q92831 PMID:16415179; IPI with Scm PMID:17932512; 3 more
- lolal (lola like): enables, IPI with Trl PMID:12556479; IPI with Trl PMID:12834867; IPI with ken PMID:14605208; IPI with Trl PMID:14605208; 4 more
- dock: enables, IPI with SH3PX1 PMID:11773052; IPI with UniProtKB:O44924 PMID:14527437; IPI with Ptp61F PMID:14605208; IPI with ckn PMID:21430143; 2 more
- rho-7: enables, IPI with Pink1 PMID:19048081; IPI with HtrA2 PMID:19048081
- CG17376 (uncharacterized protein): enables, IPI with opa PMID:37061542
- IntS11: enables, IPI with IntS9 PMID:36180473
- noc: enables, IPI with elB PMID:12117809
- Orc2: enables, IPI with Mcm10 PMID:12808023
- sau: enables, IPI with 14-3-3zeta PMID:36435842; IPI with Tctp PMID:36435842; IPI with Rheb PMID:36435842; IPI with Lst8 PMID:36435842
- mts: enables, IPI with Tap42 PMID:37061542; IPI with Tap42 PMID:38944040
- side-IV (sidestep IV): enables, IPI with UniProtKB:Q24591 PMID:23827685; IPI with beat-IIa PMID:23827685; IPI with beat-IIb PMID:23827685
- His3:CG33848: enables, IPI with asf1 PMID:10591219; IPI with UniProtKB:Q92831 PMID:16322561; IPI with UniProtKB:Q92831 PMID:16415179; IPI with Scm PMID:17932512; 3 more
- Lam: enables, IPI with wash PMID:25754639; IPI with fs(1)Ya PMID:9632815; IPI with Ote PMID:9632815
- insv: enables, IPI with ctp PMID:14605208; IPI with Su(H) PMID:21765394; IPI with Su(H) PMID:23571214; IPI with Cp190 PMID:25561495; 2 more
- His2B:CG33890: enables, IPI with UniProtKB:O15265 PMID:20634802
- fz2: enables, IPI with Grip PMID:16682643
- MED11: enables, IPI with MED6 PMID:12021283; IPI with MED17 PMID:12021283
- Taf6: enables, IPI with Taf9 PMID:16895980; IPI with Taf9 PMID:8598927
- CG11454: enables, IPI with CG4622 PMID:14605208
- PCID2: enables, IPI with Sem1 PMID:14605208; IPI with sbr PMID:18086857; IPI with Orc3 PMID:27016737; IPI with Orc4 PMID:27016737; 1 more
- Taf9: enables, IPI with e(y)2 PMID:11438676; IPI with Taf6 PMID:16895980; IPI with Taf6 PMID:8598927
- Psf2: enables, IPI with Sld5 PMID:14605208; IPI with Sld5 PMID:16798881; IPI with Sld5 PMID:21378962
- CG42363: enables, IPI with CG12868 PMID:37061542
- dgt4: enables, IPI with dgt6 PMID:14605208; IPI with dgt6 PMID:18443220; IPI with dgt6 PMID:38944040
- CG10418: enables, IPI with CG2021 PMID:14605208; IPI with LSm1 PMID:14605208; IPI with LSm3 PMID:37061542; IPI with CG2021 PMID:37061542; 3 more
- MBD-R2: enables, IPI with nsl1 PMID:24788516; IPI with Chro, Nup98-96, pzg PMID:25310983
- dpr10: enables, IPI with cDIP PMID:23827685; IPI with DIP-alpha PMID:23827685
- Rca1 (Regulator of cyclin A1): enables, IPI with SkpA PMID:14605208; IPI with SkpA PMID:17099689; IPI with Cul1 PMID:17099689; IPI with SkpA PMID:38944040
- corto: enables, IPI with ph-p PMID:12771214; IPI with E(z) PMID:12771214; IPI with Trl PMID:12771214; IPI with esc PMID:12771214; 1 more
- CG32371: enables, IPI with Eb1 PMID:37061542
- Ced-12: enables, IPI with mbc PMID:18163987
- eIF3b: enables, IPI with pix PMID:17392269
- Liprin-alpha: enables, IPI with Lar PMID:11931739; IPI with Lar PMID:16864797; IPI with Liprin-gamma PMID:21084592; IPI with Liprin-beta PMID:21084592
- Rilpl: enables, IPI with nom PMID:14605208
- Rpt2: enables, IPI with Prosalpha6 PMID:19079254; IPI with Rpt4 PMID:19079254; IPI with Prosalpha6 PMID:38944040; IPI with Rpt4 PMID:38944040
- sev: enables, IPI with boss (part of sevenless signaling pathway) PMID:1857416; IPI with drk PMID:7781603; IPI with drk PMID:8462098; IPI with Dab PMID:9671493
- dwg (deformed wings): enables, IPI with BEAF-32 PMID:12629048
- nudC (nudC): enables, IPI with PCID2 PMID:33602059
- ics: enables, IPI with stck PMID:14605208; IPI with stck PMID:19079254; IPI with stck PMID:38944040
- Kpc2: enables, IPI with Kpc1 PMID:33378371
- BicC: enables, IPI with orb PMID:12538512
- Haspin: enables, IPI with pds5 PMID:32750047
- bin3: enables, IPI with bcd PMID:10717484
- nanos: enables, IPI with cup PMID:11060247; IPI with brat PMID:11274060
- sick: enables, IPI with brp PMID:36095217
- Pbp49 (PSEA-binding protein 49kD): enables, IPI with Pbp45 PMID:18948103; IPI with Pbp95 PMID:19556241
- dgrn: enables, IPI with CG15124 PMID:14605208; IPI with hry PMID:21343912; IPI with CG15124 PMID:37061542
- Pcl: enables, IPI with E(z) (occurs in ESC/E(Z) complex) PMID:11571280; IPI with E(z) (occurs in ESC/E(Z) complex) PMID:12697833; IPI with HDAC1 (occurs in ESC/E(Z) complex) PMID:12697833; IPI with E(z) (occurs in ESC/E(Z) complex) PMID:17762866; 1 more
- CG3776: enables, IPI with Jhe PMID:17244544; IPI with Jhe PMID:17628282
- cnk: enables, IPI with ave (occurs in cytoplasm; occurs in plasma membrane) PMID:16600911; IPI with ave PMID:16600912; IPI with ave (occurs in cytoplasm; occurs in plasma membrane) PMID:18287031
- hiw: enables, IPI with Med PMID:15046722; IPI with Fsn PMID:17697379
- dia: enables, IPI with chic PMID:19279137; IPI with Apc2 PMID:19279137; IPI with Eb1 PMID:19279137; IPI with Cip4 PMID:23424199
- Boh2 (Buddy of Hmr 2): enables, IPI with Boh1 PMID:14605208; IPI with Boh1 PMID:37061542
- pho (pleiohomeotic): enables, IPI with Ino80 PMID:16618800; IPI with Ino80 (occurs in nucleus) PMID:16618800; IPI with Sfmbt (occurs in nucleus) PMID:16618800; IPI with Sfmbt (occurs in nucleus) PMID:36070387
- dind: enables, IPI with Phb1 PMID:35115400; IPI with Phb2 PMID:35115400
- Ranbp21: enables, IPI with UniProtKB:Q9UKK6 PMID:12483225
- erm: enables, IPI with brm PMID:24618901; IPI with Snr1 PMID:24618901; IPI with HDAC3 PMID:24618901; IPI with Bap60 PMID:24618901
- emb: enables, IPI with mbo PMID:14638854; IPI with Nup214 PMID:17032737; IPI with mbo, Nup214 PMID:17032737
- Snr1: enables, IPI with brm PMID:12093739; IPI with CycE PMID:12093739; IPI with Rbf PMID:12093739; IPI with brm (occurs in RSC-type complex) PMID:18259215; 2 more
- mbc: enables, IPI with rols PMID:11709190; IPI with Crk PMID:17030600; IPI with Ced-12 PMID:18163987
- Aatf (Apoptosis antagonizing transcription factor): enables, IPI with l(2)34Fd PMID:14605208; IPI with l(2)34Fd PMID:38944040
- HSPC300: enables, IPI with SCAR PMID:24439376; IPI with UniProtKB:B1Q236, Hem, Cyfip, SCAR PMID:24439377; IPI with SCAR PMID:38944040; IPI with CG5446 PMID:38944040
- CG8813: enables, IPI with yellow-g PMID:14605208; IPI with yellow-g PMID:37061542
- Syb: enables, IPI with Syx1A PMID:19079254; IPI with Syx1A PMID:38944040
- CG31275: enables, IPI with robl22E PMID:14605208
- Rpn9 (Regulatory particle non-ATPase 9): enables, IPI with Rpn5 PMID:14605208; IPI with Rpn8 PMID:19079254; IPI with Rpn5 PMID:19079254; IPI with Rpn8 PMID:38944040; 1 more
- dpr8: enables, IPI with DIP-beta PMID:23827685; IPI with cDIP PMID:23827685
- sns: enables, IPI with Mec2 PMID:18971929; IPI with rst PMID:23827685; IPI with unc-5 PMID:23827685; IPI with rst PMID:24485456
- Sec13: enables, IPI with CG3795 PMID:37061542
- His3:CG33803 (histone H3): enables, IPI with asf1 PMID:10591219; IPI with UniProtKB:Q92831 PMID:16322561; IPI with UniProtKB:Q92831 PMID:16415179; IPI with Scm PMID:17932512; 3 more
- CAP: enables, IPI with Vinc PMID:14605208
- CG10164: enables, IPI with msps PMID:14605208; IPI with CG4270 PMID:14605208; IPI with CG4270 PMID:37061542; IPI with msps PMID:38944040
- sra (sarah): enables, IPI with Pp2B-14D PMID:16860743; IPI with CanB2 PMID:16860743; IPI with CanA-14F PMID:16860743; IPI with CanB2 PMID:22421435; 2 more
- pasha: enables, IPI with Ars2 PMID:19632183
- Chd64: enables, IPI with Fkbp39 PMID:17956872
- CG3795: enables, IPI with Sec13 PMID:37061542
- side-II: enables, IPI with side-III PMID:23827685
- CG7546: enables, IPI with CG7215 PMID:14605208; IPI with CG7215 PMID:38944040
- alien: enables, IPI with CSN5 PMID:10531038; IPI with CSN7 PMID:10531038
- His2B:CG33870: enables, IPI with UniProtKB:O15265 PMID:20634802
- Pbp95 (PSEA-binding protein 95kD): enables, IPI with Pbp45 PMID:19556241
- Vha36-1: enables, IPI with CG14818 PMID:38944040
- His2A:CG33808: enables, IPI with cid PMID:17676993
- Mettl5: enables, IPI with Trmt112 PMID:32350990
- Cep135: enables, IPI with ana1 PMID:26595382
- EndoA: enables, IPI with l(3)05822 PMID:14605208
- grh: enables, IPI with Rel PMID:30995488
- pps: enables, IPI with snf PMID:20221253
- RpL11: enables, IPI with Fmr1 PMID:12368261
- puc: enables, IPI with rdx PMID:19955409
- Orc4: enables, IPI with PCID2 PMID:27016737
- Drice: enables, IPI with Dronc PMID:10675329; IPI with Diap1 PMID:18166655; IPI with Diap2 PMID:18166655; IPI with Dronc PMID:20700104
- CG9344: enables, IPI with CG6610 PMID:14605208; IPI with LSm7 PMID:20353594; IPI with CG6610 PMID:20353594; IPI with CG2021 PMID:20353594; 3 more
- Tob: enables, IPI with orb2 PMID:24523662
- Atf3: enables, IPI with Jra PMID:20023169
- Nnf1b: enables, IPI with Mis12 PMID:37061542; IPI with Mis12 PMID:38944040
- His4:CG33905: enables, IPI with asf1 PMID:10591219; IPI with UniProtKB:Q92831 PMID:16322561; IPI with UniProtKB:Q92831 PMID:16415179; IPI with UniProtKB:O94267 PMID:18579787
- His3:CG33830: enables, IPI with asf1 PMID:10591219; IPI with UniProtKB:Q92831 PMID:16322561; IPI with UniProtKB:Q92831 PMID:16415179; IPI with Scm PMID:17932512; 3 more
- eIF3f1: enables, IPI with eIF3m PMID:37061542; IPI with eIF3m PMID:38944040
- Poxn: enables, IPI with CG10209 PMID:30995488; IPI with ftz PMID:30995488; IPI with ftz PMID:37061542
- CG4766: enables, IPI with CG11695 PMID:14605208; IPI with CG11695 PMID:37061542
- klg (klingon): enables, IPI with cDIP PMID:23827685
- kirre: enables, IPI with rols PMID:11709190; IPI with rols PMID:16699917; IPI with pyd PMID:18971929
- geminin: enables, IPI with Cdlc2 PMID:14605208; IPI with ctp PMID:14605208; IPI with CG6333 PMID:14605208; IPI with CG6333 PMID:37061542; 1 more
- Stat92E: enables, IPI with Su(var)2-10 (part of negative regulation of receptor signaling pathway via JAK-STAT) PMID:11504941; IPI with Cdk2 PMID:12586062; IPI with Cdk4 PMID:12586062
- hfp: enables, IPI with glo PMID:19013444
- Atg101: enables, IPI with Atg13 PMID:14605208; IPI with Atg13 PMID:38944040
- prod: enables, IPI with CG15107 PMID:38944040
- Gmppb: enables, IPI with Gmppa PMID:14605208; IPI with Gmppa PMID:37061542; IPI with Gmppa PMID:38944040
- Itgbn (Integrin betanu subunit): enables, IPI with scb PMID:23426364
- ac: enables, IPI with E(spl)mgamma-HLH PMID:37061542; IPI with E(spl)mgamma-HLH PMID:9371806
- rhi: enables, IPI with kipf (occurs in nucleus) PMID:14605208; IPI with UniProtKB:P02299 PMID:24906153; IPI with del (occurs in nucleus) PMID:24906153; IPI with UniProtKB:P68431 PMID:25613572; 2 more
- His1:CG33813: enables, IPI with Su(var)205 PMID:23559249; IPI with Su(var)3-9 PMID:23559249
- Liprin-gamma: enables, IPI with Lar PMID:21084592; IPI with Liprin-alpha PMID:21084592
- His2B:CG33898: enables, IPI with UniProtKB:O15265 PMID:20634802
- Stim: enables, IPI with Orai PMID:16921385; IPI with Orai PMID:18820677
- exd: enables, IPI with Ubx PMID:10067897; IPI with hth PMID:10215621; IPI with hth PMID:10704852; IPI with hth PMID:14605208; 13 more
- Cap-H2: enables, IPI with MRG15 PMID:23821596
- CG5111: enables, IPI with Grip PMID:37061542
- Tbp (TATA binding protein): enables, IPI with mbf1 PMID:12506002; IPI with Mef2 PMID:24075010; IPI with Taf1 PMID:8464492
- CG9393: enables, IPI with CG5662 PMID:14605208; IPI with CG8004 PMID:14605208; IPI with CG5662 PMID:19079254; IPI with CG8004 PMID:37061542
- Pp2B-14D: enables, IPI with sra PMID:16860743; IPI with sra PMID:22421435; IPI with euc PMID:37061542
- Orc6: enables, IPI with Orc3 PMID:25762138; IPI with e(y)2 PMID:27016737; IPI with Orc3 PMID:38944040
- hry: enables, IPI with Topors PMID:14871887; IPI with Ubx PMID:16455680; IPI with gro PMID:17898168; IPI with gro PMID:19805071; 8 more
- temp: enables, IPI with Rab1 PMID:24492843; IPI with Rep PMID:24492843; IPI with RabGGTb PMID:24492843
- CG44251: enables, IPI with D PMID:37061542; IPI with CG13124 PMID:37061542
- His4:CG33885: enables, IPI with asf1 PMID:10591219; IPI with UniProtKB:Q92831 PMID:16322561; IPI with UniProtKB:Q92831 PMID:16415179; IPI with UniProtKB:O94267 PMID:18579787
- Nup50: enables, IPI with Z600 PMID:17431409; IPI with CG30447 PMID:38944040
- CG9300: enables, IPI with CG30349 PMID:37061542; IPI with CG30349 PMID:38944040
- CG13476: enables, IPI with Tm1 PMID:37061542
- HBS1 (HBS1): enables, IPI with pelo PMID:26124316; IPI with pelo PMID:30824860
- sna: enables, IPI with CtBP PMID:14605208; IPI with CtBP PMID:18309295; IPI with ebi PMID:18309295
- Sema2a: enables, IPI with PlexB PMID:16672342
- klar: enables, IPI with Lsd-2 PMID:16051169; IPI with Msp300 PMID:22927463; IPI with kud (occurs in nuclear envelope) PMID:28716842
- wts: enables, IPI with mats PMID:15766530; IPI with jub PMID:20303269; IPI with Zyx PMID:21666802; IPI with mnb PMID:23955303; 2 more
- EndoGI: enables, IPI with Paics PMID:38944040
- ssp: enables, IPI with vers PMID:14605208; IPI with vers PMID:38944040
- His2A:CG33814: enables, IPI with cid PMID:17676993
- MED7: enables, IPI with MED21 PMID:15477388
- hep: enables, IPI with Cka PMID:11865058; IPI with Aplip1 PMID:11912189; IPI with Strip PMID:31164352; IPI with Cka PMID:31164352
- msps: enables, IPI with tacc PMID:11433296; IPI with CG10164 PMID:14605208; IPI with mv PMID:33725482; IPI with CG10164 PMID:38944040
- synr: enables, IPI with Ubc4 PMID:37061542
- Rpn7: enables, IPI with Rpn6 PMID:22187461
- Shark: enables, IPI with drpr PMID:18432193
- Prps: enables, IPI with CG2246 PMID:14605208; IPI with CG2246 PMID:38944040
- Asap: enables, IPI with cindr PMID:21976699
- Leash: enables, IPI with AP-2mu PMID:37061542; IPI with AP-2mu PMID:38270169
- Vha16-3 (Vacuolar H[+] ATPase 16kD subunit 3): enables, IPI with UniProtKB:B3DND5 PMID:37061542
- shg: enables, IPI with N PMID:17212657
- eys: enables, IPI with mth PMID:19672878
- ppk25: enables, IPI with CheB42a PMID:20195381
- Clamp: enables, IPI with stck PMID:37061542
- ADD1: enables, IPI with Su(var)205 PMID:24990964
- POSH: enables, IPI with Pef PMID:16698022; IPI with ALiX PMID:16698022
- CG10209: enables, IPI with CG15458 PMID:14605208; IPI with CG10918 PMID:14605208; IPI with CG9040 PMID:14605208; IPI with Poxn PMID:30995488
- Slob: enables, IPI with 14-3-3zeta PMID:10230800; IPI with slo PMID:9539129
- Lis-1: enables, IPI with Mad PMID:21041636
- mtrm: enables, IPI with polo PMID:18052611; IPI with cort PMID:24019759
- dimm: enables, IPI with disco PMID:30995488
- ft: enables, IPI with Gug PMID:12506006; IPI with ATPsynC PMID:25215488; IPI with Gug PMID:25215488; IPI with ND-24 (occurs in mitochondrion) PMID:25215488; 1 more
- mio: enables, IPI with Wdr24 PMID:27166823; IPI with Wdr24 PMID:38944040
- vn: enables, IPI with boi PMID:23827685; IPI with ihog PMID:23827685
- Ran-like: enables, IPI with tamo PMID:12653959
- Ciao1 (Ciao1): enables, IPI with galla-2 PMID:14605208; IPI with galla-2 PMID:19079254; IPI with galla-2 PMID:38944040
- Hs2st: enables, IPI with Hsepi PMID:24133213
- TfIIB: enables, IPI with UniProtKB:P32085 PMID:8415761
- fz: enables, IPI with stan PMID:18555784; IPI with CG8320 PMID:38381787
- Snap25: enables, IPI with Syt1, Syt4 PMID:20688915
- CG2246: enables, IPI with Prps PMID:14605208; IPI with Prps PMID:38944040
- CycA: enables, IPI with Z600 PMID:17431409; IPI with Cdk1 PMID:17431409; IPI with fzy PMID:24019759; IPI with Cdk1 PMID:38944040; 1 more
- borr: enables, IPI with shrb PMID:22724069
- MED31 (Mediator complex subunit 31): enables, IPI with MED6 PMID:11259581; IPI with MED4 PMID:12021283
- scra: enables, IPI with Synd PMID:23926047
- PolZ1: enables, IPI with Rrp1 PMID:16507570
- nsl1: enables, IPI with Rcd5 PMID:20620954; IPI with mof PMID:24788516; IPI with wds PMID:24788516; IPI with MBD-R2 PMID:24788516; 1 more
- CG16813 (uncharacterized protein): enables, IPI with CG7786 PMID:23661758; IPI with UniProtKB:Q1RKU6 PMID:23661758
- Hil: enables, IPI with pnut PMID:15818553
- KrT95D: enables, IPI with Wdr37 PMID:14605208; IPI with Wdr37 PMID:38944040
- pelo: enables, IPI with HBS1 PMID:30824860
- egr: enables, IPI with wgn PMID:12084706; IPI with grnd PMID:25874673
- apn: enables, IPI with crb PMID:30645584
- stck: enables, IPI with CG14488 PMID:14605208; IPI with ics PMID:14605208; IPI with ics PMID:19079254; IPI with CG14488 PMID:37061542; 3 more
- ND-24 (NADH dehydrogenase (ubiquinone) 24 kDa subunit): enables, IPI with ft (occurs in mitochondrion) PMID:25215488
- CanA-14F: enables, IPI with sra PMID:16860743; IPI with sra PMID:22421435
- mud (mushroom body defect): enables, IPI with pins (occurs in spindle pole centrosome) PMID:16648843; IPI with pins PMID:17726110
- SkpA: enables, IPI with Fsn PMID:14605208; IPI with CG13085 PMID:14605208; IPI with Rca1 PMID:14605208; IPI with ntc PMID:15575970; 12 more
- beat-Vb: enables, IPI with side-VI PMID:23827685
- CG13192: enables, IPI with MtnB PMID:19343719
- PlexA: enables, IPI with Sema2a PMID:16672342
- Nlg2: enables, IPI with Ten-m PMID:22426000
- GstZ2: enables, IPI with stck PMID:37061542
- del: enables, IPI with cuff (occurs in nucleus) PMID:14605208; IPI with rhi (occurs in nucleus) PMID:24906153; IPI with cuff (occurs in nucleus) PMID:24906153; IPI with rhi (occurs in nucleus) PMID:36193674
- exu: enables, IPI with me31B PMID:11546740
- fs(1)Yb: enables, IPI with armi PMID:20818334; IPI with armi PMID:21863019
- Patr-1: enables, IPI with Gyf PMID:31114929
- wek: enables, IPI with Myd88 PMID:16782008; IPI with Tl PMID:16782008
- pygo: enables, IPI with UniProtKB:O00512 PMID:11955446; IPI with lgs PMID:11955446; IPI with skd PMID:18451032; IPI with Taf4 PMID:19116271; 1 more
- pnr: enables, IPI with Iswi PMID:16141224; IPI with Chi PMID:16141224; IPI with tou PMID:16141224; IPI with Bx PMID:18689881
- asf1: enables, IPI with UniProtKB:P02299 PMID:10591219; IPI with UniProtKB:P84040 PMID:10591219; IPI with Caf1-55 PMID:11533245; IPI with brm PMID:12381660; 3 more
- CG10139: enables, IPI with Sry-beta PMID:14605208; IPI with Sry-beta PMID:38944040
- DIP-gamma (Dpr-interacting protein gamma): enables, IPI with dpr16 PMID:23827685; IPI with dpr11 PMID:23827685; IPI with UniProtKB:Q8SWT7 PMID:23827685; IPI with cDIP PMID:23827685; 1 more
- Trs20: enables, IPI with Trs31 PMID:14605208; IPI with Trs31 PMID:37061542
- pins: enables, IPI with Galphao PMID:16617104; IPI with mud (occurs in spindle pole centrosome) PMID:16648843; IPI with Galphai PMID:17726110; IPI with mud PMID:17726110; 1 more
- Moe: enables, IPI with conu PMID:23468526; IPI with PCID2 PMID:28554770; IPI with Mer PMID:8666669; IPI with arm PMID:8666669
- Bet3: enables, IPI with Trs31 PMID:37061542
- nom (numerous disordered muscles): enables, IPI with Rilpl PMID:14605208
- grim (grim): enables, IPI with Diap2 PMID:18166655
- caly: enables, IPI with Asx PMID:20436459
- Nedd4 (Nedd4): enables, IPI with comm PMID:12165468; IPI with comm PMID:16531238
- Fs(2)Ket: enables, IPI with Met PMID:27979731
- mEFTs: enables, IPI with mEFTu2 PMID:14605208; IPI with mEFTu2 PMID:37061542
- dpr17: enables, IPI with DIP-epsilon PMID:23827685; IPI with DIP-gamma PMID:23827685
- Reps: enables, IPI with Rlip PMID:12529414
- MED9: enables, IPI with MED4 PMID:14605208; IPI with MED4 PMID:37061542
- Mgtor: enables, IPI with Chro PMID:15356261; IPI with mad2 PMID:19273613; IPI with Nup98-96 PMID:28366641; IPI with Mad1 PMID:31913420
- His4:CG33899: enables, IPI with asf1 PMID:10591219; IPI with UniProtKB:Q92831 PMID:16322561; IPI with UniProtKB:Q92831 PMID:16415179; IPI with UniProtKB:O94267 PMID:18579787
- fry: enables, IPI with trc PMID:15591127
- CG31638: enables, IPI with CG13171 PMID:37061542
- elB: enables, IPI with gro PMID:12117809; IPI with noc PMID:12117809
- His2B:CG33906: enables, IPI with UniProtKB:O15265 PMID:20634802
- Rpt4: enables, IPI with Rpt2 PMID:19079254; IPI with Rpt2 PMID:38944040
- His4:CG33879: enables, IPI with asf1 PMID:10591219; IPI with UniProtKB:Q92831 PMID:16322561; IPI with UniProtKB:Q92831 PMID:16415179; IPI with UniProtKB:O94267 PMID:18579787

GO term: protein binding
Binding to a protein.
Identifier: GO:0005515
Synonyms: protein amino acid binding
Parent terms: is a binding
Child terms with annotated genes: SNARE binding (45); G-protein alpha-subunit binding (5); p53 binding (6); opsin binding (2); signaling receptor binding (213); calmodulin binding (34); lamin binding (3); beta-catenin binding (13); cytoskeletal protein binding (345); transcription factor binding (147); Wnt-protein binding (18); growth factor binding (6); enzyme binding (443); protein domain specific binding (72); cytokine binding (14); clathrin binding (13); cyclin binding (5); GTP-dependent protein binding (3); heat shock protein binding (44); translation initiation factor binding (25); G-protein beta-subunit binding (4); ubiquitin-like protein binding (37); GTPase activating protein binding (8); apolipoprotein binding (3); co-receptor binding (1); histone binding (57); identical protein binding (188); ATP-dependent protein binding (2); SMC family protein binding (1); proteoglycan binding (4); phosphatidylinositol 3-kinase binding (5); insulin binding (2); insulin receptor substrate binding (1); transmembrane transporter binding (5); S100 protein binding (1); alpha-catenin binding (2); dynein light chain binding (17); dynein heavy chain binding (22); dynein intermediate chain binding (34); SMAD binding (9); virion binding (2); protein dimerization activity (337); calcium-dependent protein binding (1); cell adhesion molecule binding (81); protein kinase A binding (11); protein-folding chaperone binding (49); phosphoprotein binding (17); misfolded protein binding (6); dynein light intermediate chain binding (20); translation elongation factor binding (2); proline-rich region binding (1); 14-3-3 protein binding (4); hedgehog family protein binding (4); scaffold protein binding (3); cullin family protein binding (18); SOCS family protein binding (1); modification-dependent protein binding (23); glycosylated region protein binding (1); extracellular matrix protein binding (2); splicing factor binding (1)
